microRNA set: embryonic eye morphogenesis (GO:0048048)
Species: Mus musculus
Database: miEAA, GO Annotations indirect mature

microRNAs (7):
mmu-miR-124-5p, mmu-miR-133b-3p, mmu-miR-1a-3p, mmu-miR-206-3p, mmu-miR-465a-3p, mmu-miR-465b-3p, mmu-miR-465c-3p
